GOBP_CELL_FATE_COMMITMENT_INVOLVED_IN_FORMATION_OF_PRIMARY_GERM_LAYER
Homo sapiens, MSigDB 2026.2.Hs, GO biological process

cell fate commitment involved in formation of primary germ layer

Exact source: GO:0060795

Members (20):
- HOXA11 (homeobox A11)
- FZD7 (frizzled class receptor 7)
- CTR9 (CTR9 component of Paf1/RNA polymerase II complex)
- WNT3A (Wnt family member 3A)
- MESP1 (mesoderm posterior bHLH transcription factor 1)
- PAF1 (PAF1 component of Paf1/RNA polymerase II complex)
- KLF4 (KLF transcription factor 4)
- SOX17 (SRY-box transcription factor 17)
- NANOG (Nanog homeobox)
- EYA2 (EYA transcriptional coactivator and phosphatase 2)
- SOX2 (SRY-box transcription factor 2)
- LEO1 (LEO1 component of Paf1/RNA polymerase II complex)
- RTF1 (RTF1 homolog, Paf1/RNA polymerase II complex component)
- DKK1 (dickkopf Wnt signaling pathway inhibitor 1)
- PAX2 (paired box 2)
- EOMES (eomesodermin)
- SIX2 (SIX homeobox 2)
- CDC73 (cell division cycle 73)
- TRIM15 (tripartite motif containing 15)
- POU5F1 (POU class 5 homeobox 1)
